Organism: Homo sapiens
Source: ChEA3 tissue library, muscle
Content: genes co-expressed with the factor in samples of this tissue

Co-expressed genes (300):
IGHVII-33-1, RP11-261C10.8, RP11-690D19.4, PSMD10P3, IGLC5, CTD-2049O17.1, PIGUP1, RP3-437C15.1, AC011513.3, SOCS5P1, RP1-313L4.4, PRELID3BP5, CTD-2611O12.6, RP1-92C4.1, TRIM39-RPP21, RP11-386B13.1, RP11-55C6.1, NKG7, POM121L14P, SPATA31F2P, WASF1P1, HMGB3P32, CDH12P4, RP11-382N13.6, RP11-203P23.2,
RP11-681L4.2, PRF1, PMM2P1, RP1-232L22__B.1, BCAP31P1, AKR1B1, HINT2, AC138645.2, GZMH, ATP1B3P1, AARSD1, CZIB, CD247, GPR151, MRPL37, CMC4, RP11-11A5.1, GCDH, TATDN2P1, AC007041.2, GZMB, COX4I2, RASIP1, RP6-99M1.1, ACCSL,
CIROZ, PDCL3P4, CH17-38B12.4, S100A1, FTLP1, DMTN, CD3E, UQCRC2P1, BCAP31P2, MFNG, P2RY8, CDH12P1, CDH12P3, RP11-974F13, NDUFB11, RP11-16L9.1, EIF2B5, RP11-64B16.2, CD52, NIFKP2, ZNF402P, RAC1P3, GPIHBP1, MTND4LP11, KRT8P32,
CCDC127, RP11-603J24.7, MSRB1, CCDC28B, TOMM40L, TMEM143, RP11-564A8.8, FBXO36P1, FBP2, MRPL58, ASB12, HLA-DMA, ECH1, SHISA4, CMC1, RP11-887P2.3, DMAC1, NDUFS6, TECR, NDUFV2, TCF15, COQ5, HLA-DPB1, CRAT, NATD1,
CA4, C8A, FHOD1, MRPL2, LSM10, RP11-249L21.4, CNBD2, CYSTM1, CD1C, CTSW, SCN1B, C6orf136, WDR62, HADHA, NDUFS2, NDUFC1, AVPR2, HLA-DRB1, CICP20, MRPL10, TMEM11, HLA-DMB, DUSP29, RASD2, SAMM50,
RAMP3, RPIA, SLC6A1, HIGD1B, RARRES2P11, SNRNP35, FBXO6, CNKSR1, NMD3P2, HCFC1R1, IPO13, SCN4B, CFAP46, LDHD, RP11-371A22.1, NFS1, COQ9, ZKSCAN7P1, FXYD1, HMGCL, ARAF, UBAC1, CD3D, TRBC1, TMEM273,
LMO1, METTL22, SIRT3, SNX20, IMPA2, NLRX1, MIF4GD, DBNDD2, CD300LG, PSMF1, GPT, RPP25L, FAM174A, PTPRCAP, NDUFB10, ARHGEF15, UQCC5, REM1, SMDT1, FAM78B, TRGC2, TLE2, MTRES1, ACADS, NUDT8,
CBX7, MAPK12, SLC25A11, GAMT, NDUFAF4P4, TUBA8, LRRC20, RTN2, METAP1D, DPH2, HLA-DPA1, TUBBP2, UROS, NDUFS3, MYOZ3, KAT14, SH2D3C, USP50, C19orf12, ST6GALNAC2, COX6A2, AIMP2, PDK2, PPM1J, MDH2,
PPP1R42, ACE, RGN, CARNS1, AC007325.4, ST3GAL3, MID1IP1, MRPS24, LIN7B, GIMAP1, NOL3, SLC25A20, LBX1, MYADML2, HOXC10, TMEM186, TEF, MTATP6P17, MTIF2, ABI3, NDUFA7, CKMT2, HEXIM2, ARX, NDUFV1,
HLA-DRA, UQCC1, FATE1, NPEPL1, COQ10A, ADSS1, CD1E, BTBD6, PGAM2, NKAIN1, GOT2, PNPLA4, DUSP13B, MECR, RP11-80H18.3, KANK3, TAFAZZIN, MRPL38, PNRC2P1, CACNG1, SNRNP25, LDHAP7, D2HGDH, UBE2G2, SPATA24,
CACNG6, UBE2D4, GSTK1, ATPAF2, AP3S2, MRPS9, CIART, LINGO4, BORCS6, ESAM, TWF2, DEXI, LRRC14B, SNRPGP10, AKR1C7P, SH2B2, QDPR, SRY, KLHL38, EFCC1, RPUSD4, ICAM2, DYNLL2, FOXRED1, COQ6,
DDO, EFCAB14P1, ISCU, PDE4A, EMC9, TXN2, FASTK, ACADVL, CATSPER3, PLPP7, DNAJA3, BCKDHA, HHATL, FHL3, ATP5MC1, AAMDC, RPSAP50, ANK1, RNF123, ASB10, HAGH, PHKG1, FOXO4, ECSIT, MRPL15

Transcription factor: ZNF683 (zinc finger protein 683)
